Organism: Homo sapiens
Source: Alliance of Genome Resources disease annotations
Evidence codes: IAGP association of genotype and phenotype

Associated genes (1):
- WBP2 (WW domain binding protein 2): implicated, IAGP

Disease: autosomal recessive nonsyndromic deafness 107
An autosomal recessive nonsyndromic deafness that has material basis in compound heterozygous mutation in the WBP2 gene on chromosome 17q25.
Identifier: DOID:0080262
Synonyms: autosomal recessive deafness 107; DFNB107; HEARING LOSS, AUTOSOMAL RECESSIVE 107; WBP2-RELATED CONDITION
Parent terms: is a autosomal recessive nonsyndromic deafness
